Organism: Homo sapiens
Source: CellMarker 2.0
Tissue: Lymph node
Condition: Stage I HPV-positive head and neck squamous cell carcinoma(HNSCC)

Marker genes (3):
- HNF1A (HNF1 homeobox A): reported as TCF-1; experiment (PMID 34471285)
- CD8A (CD8 subunit alpha): reported as CD8; experiment (PMID 34471285)
- PDCD1 (programmed cell death 1): reported as PD-1; experiment (PMID 34471285)

Cell type: Stem-like CD8 T cell, Lymph node, Stage I HPV-positive head and neck squamous cell carcinoma(HNSCC)
Papers: Functional HPV-specific PD-1 + stem-like CD8 T cells in head and neck cancer. Nature 2021 (PMID 34471285)
